# barrett's epithelial cell line

Organism: Homo sapiens
Source: Harmonizome dataset TISSUES Text-mining Tissue Protein Expression Evidence Scores
Set type: tissue
Association: protein-tissue associations from automated text-mining of biomedical literature
Measurement: association by text-mining

Genes (7):
- KRT4 (keratin 4)
- ATP12A (ATPase H+/K+ transporting non-gastric alpha2 subunit)
- ATP4A (ATPase H+/K+ transporting subunit alpha)
- TP53 (tumor protein p53)
- ANXA5 (annexin A5)
- DECR1 (2,4-dienoyl-CoA reductase 1)
- KRT8 (keratin 8)
